Organism: Homo sapiens
Source: Enrichr library lncHUB lncRNA Co-Expression
Set type: genes whose expression correlates most with the named gene across public RNA-seq samples
Resource: https://amp.pharm.mssm.edu/lnchub/

Genes (100):
- CREB3L1 (cAMP responsive element binding protein 3 like 1)
- DMBT1 (deleted in malignant brain tumors 1)
- MGAT4D (MGAT4 family member D)
- SMIM36 (small integral membrane protein 36)
- MCPH1 (microcephalin 1)
- VSIG1 (V-set and immunoglobulin domain containing 1)
- OR4K5 (olfactory receptor family 4 subfamily K member 5)
- OR1A1 (olfactory receptor family 1 subfamily A member 1)
- XKR6 (XK related 6)
- OR9Q2 (olfactory receptor family 9 subfamily Q member 2)
- GATA4 (GATA binding protein 4)
- TMC5 (transmembrane channel like 5)
- MST1R (macrophage stimulating 1 receptor)
- ADAM30 (ADAM metallopeptidase domain 30)
- GCNT3 (glucosaminyl (N-acetyl) transferase 3, mucin type)
- SYPL1 (synaptophysin like 1)
- OR6C75 (olfactory receptor family 6 subfamily C member 75)
- CNNM4 (cyclin and CBS domain divalent metal cation transport mediator 4)
- OR1A2 (olfactory receptor family 1 subfamily A member 2)
- TNFRSF11A (TNF receptor superfamily member 11a)
- ZNF324B (zinc finger protein 324B)
- ANKRD36B (ankyrin repeat domain 36B)
- TNKS (tankyrase)
- SLC19A4P (solute carrier family 19 member 4, pseudogene)
- MTMR9 (myotubularin related protein 9)
- PINX1 (PIN2 (TERF1) interacting telomerase inhibitor 1)
- OSBPL7 (oxysterol binding protein like 7)
- PROCA1 (protein interacting with cyclin A1)
- TUBA3E (tubulin alpha 3e)
- ADGRG7 (adhesion G protein-coupled receptor G7)
- OR4K13 (olfactory receptor family 4 subfamily K member 13)
- GARIN3 (golgi associated RAB2 interactor family member 3)
- ERI1 (exoribonuclease 1)
- OR2AP1 (olfactory receptor family 2 subfamily AP member 1)
- OR10Z1 (olfactory receptor family 10 subfamily Z member 1)
- FAM120A (family with sequence similarity 120 member A)
- TM4SF20 (transmembrane 4 L six family member 20)
- ZNF438 (zinc finger protein 438)
- PPP1R36 (protein phosphatase 1 regulatory subunit 36)
- SUPT6H (SPT6 homolog, histone chaperone and transcription elongation factor)
- EDEM3 (ER degradation enhancing alpha-mannosidase like protein 3)
- ANXA10 (annexin A10)
- CCDC68 (coiled-coil domain containing 68)
- MSRA (methionine sulfoxide reductase A)
- NAMPT (nicotinamide phosphoribosyltransferase)
- TRIM28 (tripartite motif containing 28)
- OR2B3 (olfactory receptor family 2 subfamily B member 3)
- ONECUT2 (one cut homeobox 2)
- FCRLB (Fc receptor like B)
- OR5L2 (olfactory receptor family 5 subfamily L member 2)
- C20orf173 (chromosome 20 open reading frame 173)
- ACTR1B (actin related protein 1B)
- DEFB107A (defensin beta 107A)
- TMEM131 (transmembrane protein 131)
- ZNF8 (zinc finger protein 8)
- MZF1 (myeloid zinc finger 1)
- ZNF584 (zinc finger protein 584)
- TMEM127 (transmembrane protein 127)
- CASP10 (caspase 10)
- LMBRD2 (LMBR1 domain containing 2)
- OR2M5 (olfactory receptor family 2 subfamily M member 5)
- OR51V1 (olfactory receptor family 51 subfamily V member 1)
- ZIM3 (zinc finger imprinted 3)
- CTSE (cathepsin E)
- PIP (prolactin induced protein)
- MUC3A (mucin 3A, cell surface associated)
- SNRNP200 (small nuclear ribonucleoprotein U5 subunit 200)
- COX5B (cytochrome c oxidase subunit 5B)
- NIPBL (NIPBL cohesin loading factor)
- PRAMEF18 (PRAME family member 18)
- ZSCAN22 (zinc finger and SCAN domain containing 22)
- CYSTM1 (cysteine rich transmembrane module containing 1)
- NEIL2 (nei like DNA glycosylase 2)
- CASK (calcium/calmodulin dependent serine protein kinase)
- CNNM3 (cyclin and CBS domain divalent metal cation transport mediator 3)
- OR4C46 (olfactory receptor family 4 subfamily C member 46)
- SLC36A3 (solute carrier family 36 member 3)
- UBE2M (ubiquitin conjugating enzyme E2 M)
- ZNF544 (zinc finger protein 544)
- OR10W1 (olfactory receptor family 10 subfamily W member 1)
- SLC28A2 (solute carrier family 28 member 2)
- ANKRD36C (ankyrin repeat domain 36C)
- OR10G3 (olfactory receptor family 10 subfamily G member 3)
- OR4C5 (olfactory receptor family 4 subfamily C member 5)
- CHMP2A (charged multivesicular body protein 2A)
- ORC5 (origin recognition complex subunit 5)
- CLDN23 (claudin 23)
- PTPRH (protein tyrosine phosphatase receptor type H)
- AGPAT5 (1-acylglycerol-3-phosphate O-acyltransferase 5)
- ASTL (astacin like metalloendopeptidase)
- OR8H3 (olfactory receptor family 8 subfamily H member 3)
- LRRC66 (leucine rich repeat containing 66)
- GSKIP (GSK3B interacting protein)
- TRNP1 (TMF1 regulated nuclear protein 1)
- SLC35G5 (solute carrier family 35 member G5)
- CHST1 (carbohydrate sulfotransferase 1)
- ZFPM1 (zinc finger protein, FOG family member 1)
- LRTM3 (leucine rich repeat transmembrane protein 3)
- CDC42EP1 (CDC42 effector protein 1)
- ZBTB45 (zinc finger and BTB domain containing 45)

Set: LINC00208
